mantle zone of IC
Mus musculus, Enrichr library Allen Brain Atlas

Set type: genes expressed above or below the brain average in a brain structure
Resource: http://www.brain-map.org/

Up-regulated or higher (301):
Rpp25 Plxdc1 Paqr6 Ankk1 Phldb2 Taar6 Hmgcll1 Lrrc3c Tigd2 Lrig3 Atm Acap1 Mmp27 Diaph3 Ube2e1 Tmem45b Iqcf5 Birc3 Slc2a2 Exd1 Col24a1 Prss27 Hgd Gpr63 Ccl1
Cd3d Zfp426 Wdfy1 Col18a1 Hyal4 Kcnh5 Or51i2 Adam17 Pign Nfkb2 B3gnt5 Rtkn2 Kitl Atpsckmt Ambn Litaf L3mbtl4 Adcy7 Mynn Wbp2nl Ppp1r35 Ttn Adgrg6 Lmf1 CXORF23
Acsbg1 Vsig10l Or8i2 Pou4f2 OR1L6 Elmod2 Slc47a1 Tpbg Nek8 Krtap15-1 Myocd HIST2H2BF Kcnk5 Gbp2 Cxxc4 Catsperb Anxa1 Dydc1 Cst8 Akap7 Casp4 Zfhx4 Neurod1 Slco2a1 Spopl
Msrb3 Nrk Gnat2 Galnt4 Ninj2 Apoh Zscan5b Zfp641 Haus7 Tfap2d Rasef Cavin1 Angpt4 Spata22 Ankrd44 C7ORF62 Ap1s2 Spsb2 Gys2 Has2 Tnfsf15 Slc2a9 Irx1 Gip Sema3b
Cebpe Trim50 Yeats4 Ubqln2 Vezf1 Scarf2 Cdc25c Pole Vsig10 Celsr1 Frem2 Icmt Fzd6 Otoa Napsa Gng13 Heatr5a Scarf1 Nrl Samd11 Odf1 Xpnpep2 KIAA1751 Ptprm Gpam
Prkd1 Ahnak Atp7b Ermap Sema7a Pola1 Ccin Mrgprx3-ps TRIM6-TRIM34 Depdc1b Sp1 Ifna4 Minpp1 Fancc Wfdc9 Spic Zfhx3 Crybb2 Kirrel1 Upk2 Card11 Vax1 Ddo Itgb3bp Rgr
Lrrk1 Gpr15 Kel Pigv Gpr33 Yars2 Ppil4 Irx2 Med1 Edn2 Hpx Trim42 Cbln3 Rnf111 Fam3b Plxna1 Rasgrp2 Tbc1d25 ZNF226 Rdm1 Tle2 Prpf4 Otx2 Nherf4 Or10s1
Cst6 Asgr2 Dok2 Rassf10 C19ORF40 Fcgrt Rnf144a Bdkrb1 Cntn6 Gins2 MRGPRX4 Sh2d1a Mei1 Mcub Ednra Arhgap5 Sema3f Lrfn3 Crygc Lipc Nectin4 Cip2a Rhbg Ube2t Tceal7
Tacr2 Mei4 Lrrc19 Sox17 Slc6a18 Gli3 Pfas Gdf10 Fxyd4 Neto2 Dnmt3l Upk3a Actbl2 Pgpep1l Kcnq4 Adh4 Pfkfb1 Sox14 Ephb1 Enam Tec Hepacam Btn2a2 Dennd4b Abraxas1
Cbln2 Pygm Tcf7l2 S100a6 Pcdh7 Gipc2 Slc26a1 Pdcl2 Popdc3 Adamts9 Fabp4 Nup35 Pcdhb5 Krt16 Fat4 Cyth3 SLFN12L Or9q1 Pbk Lhx1 OR3A3 Pcsk6 Stk24 Pigc Lyl1
Zfp503 Naa50 Adam29 Ndst4 C3ar1 Lims2 En1 Mab21l1 Fam180a Prkag3 Slc10a2 Ninl Wnt3 Plk5 Nt5c2 AIM1 Prdm16 P2ry14 Nkain3 Casp8 Spats1 Hjurp Gpatch2 Casq2 Cecr2
Lcn6 Adam12 Sh2d4a Rnase12 Adgre5 Fgf23 Msr1 Pex7 Crip1 Casp2 Nek3 Crls1 Spata25 Or1b1 Nid1 Foxred2 Plac8l1 Ripor3 Pla2g4b Il1rl1 Pals2 Kat2b Tnfrsf11a Sema6a Fzd1
Cryba1

Down-regulated or lower (300):
Abhd16a, Acads, Actg1, Actn4, Adgrl2, Aimp2, Aldh18a1, Alg2, Alkbh8, Anapc4, Angel2, Ankmy2, Anln, Ap3s1, Arf3, Arhgdia, Arhgdig, Armc8, Arpc1a, Ascc2, Aspdh, Atg16l2, Atp11b, Atp6v1a, Rad54l,
Azin1, B3galnt1, B4galt3, Bag2, Bbs7, Bcl2l2, C12ORF10, C15ORF57, C19ORF43, C19ORF47, C19ORF60, C1ORF85, C21ORF59, C3ORF38, C5ORF30, Cab39l, Cacna2d3, Cacng4, Cant1, Carm1, Cbr1, Cbx5, Ccnh, Cd99l2, Cdc34,
Cdk5, Cdkn2c, Cdo1, Cfap68, Cimap1d, Clip4, Clptm1l, Cmpk1, Cnot1, Cnot6l, Cntn1, Cog2, Col19a1, Col2a1, Comt, Coq8b, Coro1c, Cox7a2, Crh, Crim1, Cyp51, Dcdc2a, Ddx39a, Dhcr7, Dhx30,
Dnaja4, Dnajb4, Dscam, Dtnbp1, Dync1li1, Ecsit, Edf1, Eefsec, Egln2, Egr4, Eif2b2, Eif2b4, Eif2s1, Eif3m, Eif6, Emd, Emilin2, Enox1, Entpd5, Entrep1, Epm2aip1, Evi2b, Exoc7, Exosc2, Fabp3,
Fabp5, Fads1, Fam199x, Fam53a, Fdft1, Fdps, Fgd2, Fgf3, Fhad1, Fis1, Fjx1, Fkbp3, Galnt11, Gask1a, Gimap8, Glo1, Gls, Gng11, Gpr68, Gpr85, Gps1, Gtf2a1, Gtf2h2, Gtf2i, Gtf3c2,
Gtf3c5, Haus8, Hbs1l, Heatr1, HIST1H2BI, Homer2, Hook2, Hook3, Hsd17b10, Hsd17b13, Ift52, Ikzf3, Ilf2, Ilkap, Ipo13, Isg15, ISY1-RAB43, Kcnj6, Kcnv2, Kctd4, Kmt5c, Kti12, L2hgdh, Larp1, Lcmt1,
Lgals12, Lig1, Lime1, Lmbrd1, Lmo7, Lrrc57, Mab21l2, Marcksl1, Mia2, Mical2, Mkln1, Morn4, Mpdz, Mpnd, Mrpl20, Mrpl27, Mrps12, Mrps31, Mms19, Msx2, Mthfr, Mtif2, Mtmr6, Mttp, Myh4,
Myo5b, MZT2A, Nhp2, Noc2l, Nol3, Nrp2, Nucb2, Nudt1, Oma1, Ormdl3, Osgin1, Pafah1b2, Paics, Pan3, Patz1, Pcdha7, Pcgf1, Pcgf6, Pcyox1, Pfdn2, Pik3r4, Plbd1, Plekha1, Plod2, Pnma2,
Pnpla2, Poc1a, Polr2b, Ppfia2, Ppp2ca, Prkag2, Proz, Prr12, Psmd3, Ptdss2, Rab24, Rab27a, Rab3b, Ralgps2, Retreg1, Rexo2, Rin2, Riox2, Rnf121, Rnps1, Rpl18a, Rpn1, Rps13, Rps15, Rps19,
Rps21, Rtn4rl1, Sav1, Scarb2, Sec24d, Sec63, Sema5a, Setd5, Sf3a1, Sh3kbp1, Slc25a22, Slc26a8, Slit2, Sltm, Smc5, Snca, Snrnp27, Snrpd2, Snx10, Spats2, Spcs2, Spryd4, Sptlc1, Srbd1, Ssr3,
Syt17, Syt4, Tarm1, Tars1, Tbck, Terf1, Tfcp2, Thoc3, Thop1, Tipin, Tkt, Tle1, Tmbim6, Tmed4, Tmeff1, Tmem175, Tmem186, Tmem79, Tmem9b, Tmlhe, Tomm6, Top3b, Tpm3, Trafd1, Trappc2l,
Trappc5, Trhde, Trmt5, Trpc5, Tsen34, Ttl, Txndc11, Txndc5, Txndc9, Ube2a, UGT1A3, Use1, Usp48, Utrn, Vps11, Vps28, Vps37c, Wdr47, Wdr74, Xpo7, Yap1, Ybx1, Zdhhc5, Zfp410, Zxdc
